ZNF735 (zinc finger protein 735)
Homo sapiens, ChEA3 tissue library, other lower GI

Content: genes co-expressed with the factor in samples of this tissue

Co-expressed genes (300):
OR7E111P, CSN1S2AP, TRBV25OR9-2, ATP1B3P1, AC092170.1, XXBAC-BPG637J10.3, ZNF736P7Y, ZNF863P, RP1-144C9.2, EXOSC3P2, RP11-124D9.1, RAB28P2, NF1P2, CTD-3057O21.1, RP11-484M3.5, SNAPC5P1, RP11-573G6.2, CTD-2356P16.6, RP11-408E1.1, FOXR1, ZNF705CP, COX6CP6, SUMO2P7, RP3-382I10.2, OR13C5,
CTD-2509G16.3, RP11-318G8.1, MED28P2, E2F6P2, RAB11AP1, KRTAP8-1, TAS2R7, RP11-31K23.1, OR56A5, RP1-267D11.1, RP11-291C6.1, RP11-478H16.1, VN1R37P, CTC-459F4.8, HIGD1AP6, OR52E5, OR6C4, RP1-199H16.6, RAB28P1, RP11-580P21.1, RP1-172N19.3, AC100821.1, RP11-129I12.3, HIRAP1, DMP1,
RPLP0P7, RP4-808O4.2, RP11-45P15.2, CTD-3116E22.6, RPL21P40, AC074290.1, RPL39P34, MTND5P6, RP6-22P16.1, MTCO3P19, RP11-572P18.2, RP3-391O22.1, MTND3P16, RP4-560B9.6, MTND1P14, CTC-559E9.2, TRAJ37, DEFB114, RP11-81H14.3, RP11-277J24.1, PRAMEF17, RP11-317B3.2, NLRP2B, MUPP, CH17-248H7.2,
OR8D1, LL22NC03-80A10.11, RP11-502M1.1, ADAM2, CRIPTOP4, RP11-33E15.1, FABP5P14, EIF1P2, RP11-140C5.3, CRIP1P3, RP11-822E23.3, RPL23AP19, PTH, MRPL57P7, OR9A1P, CH17-248H7.3, CTC-260E6.7, EIF1P6, PTCD2P2, AC072061.2, RP11-19J3.5, RBBP8P1, RP11-30K9.7, GCNT1P1, AC007395.4,
AC010878.3, AC009784.4, POTEB, PCBP2P3, PSPC1P2, OR2L1P, RP4-724P12.1, RFPL4AP6, INSM2, LL22NC03-88E1.17, CTD-2367A17.1, RP11-367E12.4, RP11-3B7.7, RP1-177A13.1, DCAF13P1, IL9RP4, KB-1589B1.4, CDC42P4, TAS2R8, HMGB3P1, FNDC3CP, SPANXN4, Z95704.3, RP11-736I10.2, METTL15P3,
MTCO1P40, RP11-576N17.2, MTCO1P27, ZNF92P2, PCDH8P1, BNIP3P18, RP11-652G5.2, RP11-752P2.2, SPRR2B, OR8R1P, RP11-575C1.1, GLYATL1B, RGS8, RP5-874C20.6, GIMAP3P, RP11-368M16.6, TFAMP1, NPY5R, KB-1907C4.2, AC009237.5, MTATP6P19, OR1E1, CTD-2293H3.3, AC242988.1, TRIM60P13,
ITIH6, OR7E96P, MZT1P1, CKBP1, CABS1, CYCSP23, UBE2D3P3, KRABD5P1, RP11-342M3.2, ZNF840P, RP11-405F3.2, IGLV10-67, RBMY1HP, RP11-702F3.2, NAP1L4P2, RP11-290D2.5, ATP5MGP3, ISCA1P1, MTCO3P20, RP1-128O3.6, RP11-278C7.2, UQCRBP3, AP1S2P1, DPPA3P2, AC079448.1,
RP11-575N15.1, RP11-168A11.4, LCE2C, RP11-1021O19.2, CYCSP51, PRSS56, RP11-5P18.1, RSL24D1P5, RP11-468H14.1, RP11-142C4.4, CTD-2244C20.1, SETP12, RP11-807E13.2, C9orf57, RP11-27M5.1, CTD-2350C19.5, WDR82P1, CALCR, TRAV23DV6, GUCA2A, ARL2BPP1, AC092013.1, RP11-56H7.2, LL0XNC01-220B11.1, RP11-831F12.4,
AF146191.6, MTATP6P20, RP11-141P6.1, GUSBP6, RP11-380I10.2, RP11-754I20.3, RP11-96J15.1, RP11-344N17.3, RPL21, RERGL, NPM1P13, AC126544.4, RP11-793H4.1, SLC25A5P6, MTCO3P17, RLIMP2, VN1R85P, RP11-386M24.1, TAF9BP2, SLC10A2, RP4-734P14.4, KERA, SLCO1B7, ANKRD30BP3, UBE2Q2P4Y,
UBE2Q2P5Y, SLC25A20P1, ACHE, YWHAZP4, SLC26A7, SNX18P27, CTD-2138O14.1, RP11-697E2.10, PTGES3P2, MTND1P36, CYCSP10, AKR1B10P2, RP11-416A17.1, RP11-438N5.4, CTD-3074O7.7, RP11-391J13.1, CTD-2272D18.2, AC002542.2, RP11-427P5.2, RP11-216N21.1, GAPDHP22, TARDBPP2, RP11-57G22.1, MTND6P21, NDUFAF4P3,
HIGD1AP9, RP11-475C16.1, ZNF72BP, OR2W6P, RPL26P30, LYPLA1P2, AC010655.1, WARS2P1, AC004383.3, LSAMP, PSMA3P1, TRIM60P17, VN1R25P, RPL23AP90, AC013268.4, RPL17P12, AC138647.1, CUX2P1, RP11-134L4.2, HMX1, AL590762.10, SLC9C2, RP11-12L8.2, RP11-445O16.2, HNRNPA3P12,
OR14C36, FBXL21P, VN1R107P, RP11-458F8.1, UBBP5, EIF1P4, AP001258.5, VPS25P1, RP11-475I24.1, RP3-364H10.1, RP11-35D5.4, AGTR1, ADAM24P, SOHLH1, PLCZ1, RBISP2, ZNF209P, KYNUP1, RP3-401D24.1, GOLGA6L11P, PAICSP3, RP4-801G22.2, TYRL, RP11-379B18.1, RARS1P1
